Organism: Drosophila melanogaster
Source: GTRD 18.06
Method: at least one ChIP-seq meta-cluster of the factor in the promoter, -1000 to +100 bp from the transcription start site

Bound genes (120):
- Adck1 (aarF domain containing kinase 1)
- Alg3 (ALG3, alpha-1,3- mannosyltransferase)
- amon (amontillado)
- aralar1 (aralar1)
- Art3 (Arginine methyltransferase 3)
- asRNA:CR44512 (antisense RNA:CR44512)
- asRNA:CR45928 (antisense RNA:CR45928)
- bgcn (benign gonial cell neoplasm)
- Boot (Bootlegger)
- CenG1A (Centaurin gamma 1A)
- CG10413 (uncharacterized protein)
- CG11309 (uncharacterized protein)
- CG12194 (uncharacterized protein)
- CG1275 (uncharacterized protein)
- CG12929 (uncharacterized protein)
- CG13501 (uncharacterized protein)
- CG13921 (uncharacterized protein)
- CG14100 (uncharacterized protein)
- CG14762 (uncharacterized protein)
- CG14965 (uncharacterized protein)
- CG15771 (uncharacterized protein)
- CG1607 (uncharacterized protein)
- CG1635 (uncharacterized protein)
- CG17778 (uncharacterized protein)
- CG17896 (uncharacterized protein)
- CG1792 (uncharacterized protein)
- CG1888 (uncharacterized protein)
- CG2993 (uncharacterized protein)
- CG3009 (uncharacterized protein)
- CG3104 (uncharacterized protein)
- CG31145 (uncharacterized protein)
- CG31789 (uncharacterized protein)
- CG32176 (uncharacterized protein)
- CG32982 (uncharacterized protein)
- CG34316 (uncharacterized protein)
- CG4586 (uncharacterized protein)
- CG5098 (uncharacterized protein)
- CG5335 (uncharacterized protein)
- CG5541 (uncharacterized protein)
- CG5611 (uncharacterized protein)
- CG5757 (uncharacterized protein)
- CG6693 (uncharacterized protein)
- CG6966 (uncharacterized protein)
- CG7130 (uncharacterized protein)
- CG7632 (uncharacterized protein)
- CG7841 (uncharacterized protein)
- CG8079 (uncharacterized protein)
- CG9147 (uncharacterized protein)
- CHMP2B (Charged multivesicular body protein 2b)
- Coq4 (Coenzyme Q4)
- cpo (couch potato)
- dnc (dunce)
- DUBAI (Deubiquitinating apoptotic inhibitor)
- edl (ETS-domain lacking)
- eIF2Bbeta (eukaryotic translation initiation factor 2B subunit beta)
- eIF6 (eukaryotic translation initiation factor 6)
- Elp5 (Elongator complex protein 5)
- Fbw5 (F-box and WD repeat domain containing 5)
- Fhos (Formin homology 2 domain containing)
- fok (fledgling of Klp38B)
- frc (fringe connection)
- Gprk2 (G protein-coupled receptor kinase 2)
- gro (groucho)
- GstE13 (Glutathione S transferase E13)
- HmgZ (HMG protein Z)
- Hsp83 (Heat shock protein 83)
- l(2)gd1 (lethal (2) giant discs 1)
- lin-52 (lin-52)
- Lk6 (Lk6 kinase)
- lncRNA:CR31044 (long non-coding RNA::CR31044)
- lncRNA:CR31840 (long non-coding RNA:CR31840)
- lncRNA:CR42794 (long non-coding RNA:CR42794)
- lncRNA:CR44810 (long non-coding RNA:CR44810)
- lncRNA:CR44895 (long non-coding RNA:CR44895)
- Mad (Mothers against dpp)
- magu (magu)
- mbl (muscleblind)
- mir-4981 (mir-4981 stem loop)
- Mkk4 (MAP kinase kinase 4)
- Mnat9 (microtubule-associated Nat9)
- moody (moody)
- mRpL41 (mitochondrial ribosomal protein L41)
- mRpS10 (mitochondrial ribosomal protein S10)
- mRpS23 (mitochondrial ribosomal protein S23)
- Mtl (Mig-2-like)
- nebu (nebulosa)
- Nup37 (Nucleoporin 37kD)
- ph-p (polyhomeotic proximal)
- PNPase (Polynucleotide phosphorylase)
- Ptpmeg2 (Protein tyrosine phosphatase Meg2)
- RabGGTa (Rab geranylgeranyltransferase subunit alpha)
- RasGAP1 (Ras GTPase activating protein 1)
- Regnase-1 (Regnase 1)
- Reps (RALBP1 associated Eps domain containing)
- RpL17 (Ribosomal protein L17)
- RpL3 (Ribosomal protein L3)
- RpL31 (Ribosomal protein L31)
- RpLP0 (Ribosomal protein LP0)
- RpS21 (Ribosomal protein S21)
- RpS27 (Ribosomal protein S27)
- Setd3 (SET domain containing 3)
- sgll (sugarlethal)
- SLIRP2 (SRA stem-loop interacting RNA binding protein 2)
- Smg5 (Smg5 nonsense mediated mRNA decay factor)
- snoRNA:Me18S-A425 (ncRNA)
- snoRNA:Me18S-C1096 (ncRNA)
- snoRNA:Me28S-A982a (ncRNA)
- snoRNA:Me28S-G3255a (ncRNA)
- snoRNA:Or-aca5 (ncRNA)
- snoRNA:Psi28S-1232 (ncRNA)
- snoRNA:Psi28S-2949 (ncRNA)
- sp3 (spermathreecae)
- sr (stripe)
- tank (tank)
- Tcs5 (Threonyl-carbamoyl synthesis 5)
- Tmem18 (Transmembrane protein 18)
- TRAM (TRAM)
- Ugalt (UDP-galactose transporter)
- Uhg4 (U snoRNA host gene 4)
- Z600 (Z600)

Factor: Q8MLV5
